# TG(24:1(15Z)/18:4(6Z,9Z,12Z,15Z)/18:4(6Z,9Z,12Z,15Z))

Organism: Homo sapiens
Source: Harmonizome dataset HMDB Metabolites of Enzymes
Set type: metabolite
Association: protein-metabolite associations by manual literature curation
Measurement: association by literature curation

Genes (34):
APOA1 APOA4 APOA5 APOB APOC3 APOE CD36 CEL CES1 CETP CPT1A CPT1B CPT2 DGAT1 DGAT2 LIPA LIPC LIPE LIPF LIPG LPL MGLL MOGAT1 MOGAT2 MOGAT3
MTTP P4HB PLB1 PNLIP PNLIPRP1 PNLIPRP2 PNPLA3 PNPLA4 SLC27A1

Link: http://www.hmdb.ca/metabolites/HMDB52311
